# cullin family protein binding

Organism: Danio rerio
Source: Gene Ontology annotations
Aspect: molecular function
Evidence codes: IBA biological aspect of ancestor; IEA electronic annotation; ISS sequence or structural similarity

Binding to a member of the cullin family, hydrophobic proteins that act as scaffolds for ubiquitin ligases (E3).

Genes annotated directly (2):
- dcun1d2a (DCN1, defective in cullin neddylation 1, domain containing 2a): enables, IEA
- dcun1d4 (DCN1, defective in cullin neddylation 1, domain containing 4 (S. cerevisiae)): enables, ISS; IBA

Genes annotated directly: enables, IBA (4):
klhl36, kctd17, dcun1d5, ccdc22

Identifier: GO:0097602
Parent terms: is a protein binding
